Organism: Schizosaccharomyces pombe
Source: PomBase single-locus phenotype annotations

Genes whose perturbation gives this phenotype (8):
- fhn1 (eisosome assembly protein Fhn1): fhn1delta (deletion, microscopy) PMID:32023460
- orb6 (serine/threonine protein kinase Orb6): orb6-as1 (amino_acid_mutation, Not assayed or wild type, microscopy) PMID:29290560
- pil1 (lipid binding protein Pil1): pil1delta (deletion, microscopy) PMID:32023460; pil1-Nter (partial_amino_acid_deletion, Not assayed or wild type, microscopy) PMID:32023460
- pps1 (CDP-diacylglycerol-serine O-phosphatidyltransferase Pps1): pps1delta (deletion, Particle size and count assay) PMID:39110593
- scs2 (VAP family protein): scs2-T39A,T40A (amino_acid_mutation, Not assayed or wild type, microscopy) PMID:39110593; scs2delta (deletion, microscopy) PMID:39110593; scs2delta (deletion, microscopy) PMID:29290560; 2 more
- scs22 (VAMP/synaptobrevin-associated protein family protein): scs22-3KA (amino_acid_mutation, Overexpression, microscopy) PMID:39110593; scs22-3KA (amino_acid_mutation, Not assayed or wild type, microscopy) PMID:39110593
- sec8 (exocyst complex subunit Exo4): sec8-1 (partial_amino_acid_deletion, Not assayed or wild type, microscopy) PMID:29290560
- sle1 (protein sle1): sle1delta (deletion, microscopy) PMID:32023460

Phenotype: decreased endoplasmic reticulum-plasma membrane tethering
A cellular process phenotype observed in the vegetative growth phase of the life cycle in which the attachment of an endoplasmic reticulum membrane to the plasma membrane via molecular tethers occurs to a lower extent than normal.
Identifier: FYPO:0006330
Synonyms: decreased endoplasmic reticulum-plasma membrane tethering during vegetative growth; decreased ER-plasma membrane tethering; decreased ER-PM tethering; reduced endoplasmic reticulum-plasma membrane tethering
Parent terms: is a abnormal organelle localization
